Organism: Homo sapiens
Source: DGIdb

Targets (7):
- APEX1 (apurinic/apyrimidinic endodeoxyribonuclease 1): DTC
- BLM (BLM RecQ like helicase): DTC
- KAT2A (lysine acetyltransferase 2A): DTC
- POLK (DNA polymerase kappa): DTC
- RECQL (RecQ like helicase): DTC
- THRB (thyroid hormone receptor beta): DTC
- VDR (vitamin D receptor): DTC

Compound: ROSE BENGAL
